# SMAD4 (SMAD family member 4)

Organism: Homo sapiens
Source: ChEA3 tissue library, other lower GI
Content: genes co-expressed with the factor in samples of this tissue

Co-expressed genes (300):
MARCHF7, SP3, TASOR, ZC3H11A, ZNF12, NHLRC2, UBE3A, PTAR1, TENT2, MIB1, SF3B1, SMARCAD1, LEMD3, SNX13, ZMYM2, PDS5A, UBA6, CPSF6, BRWD3, ZFP62, VPS54, MBTD1, LTN1, ATF2, LATS1,
STAG2, MAP3K7, BRAF, CASD1, ZNF207, MED13, MATR3, G3BP1, ZBTB44, XPO4, CAPN7, TOP2B, RASA1, MED23, RBM27, PJA2, PPP6R3, FBXO3, ZBTB41, XPO1, DMTF1, TMEM168, UBE4A, TRIM33, SOS1,
TOPBP1, SNX14, NUP58, LNPEP, ZBTB11, DDX17, PPM1A, PPIP5K2, INTS6L, ZNF644, TNKS2, FUBP1, MEX3C, ZNF24, DYRK1A, YTHDC2, FBXO30, MON2, ACAP2, ZNF780B, GPBP1, BTBD1, SMARCA5, AGPS, USP33,
DHX15, SCYL2, RBM26, EPC2, AKAP11, RC3H1, WDR36, HECTD2, SPAG9, NCBP1, BCLAF1, RANBP2, DCLRE1A, RNF138, CAND1, NEDD1, UBR3, PUM2, ALG10B, ZNF17, GABPA, SLC35A5, RPRD1A, NUP54, ZNF354C,
ZFP28, HAUS6, DZIP3, ZNF146, HNRNPLL, CEP120, FBXO11, MFN1, CSDE1, TRAPPC8, MSL2, TMEM106B, IPO11, FHIP2A, PTBP3, TMED8, TPP2, CHD1, ZMYND11, ZDHHC17, PCMTD1, RBM12, CUL3, IREB2, SPAST,
KLHL9, TBL1XR1, MANEA, ZNF638, MAP3K2, SENP6, NCKAP1, DCUN1D1, MKLN1, FBXL3, ARL5B, PTBP2, LIN54, ZNF655, SLC25A40, CHML, SCFD1, PRKD3, WDR26, STRN, MAP4K3, CPNE3, DIS3, OPA1, CLOCK,
PTPN4, PIK3C2A, TRAPPC11, RB1, HACE1, GPR180, PAIP1, AQR, SMCHD1, YES1, TRIM23, PLEKHA8, ITCH, LRP6, AGL, ZBTB33, TRAPPC13, ZNF510, TIA1, RC3H2, LANCL1, RB1CC1, POLR2B, IMPACT, PPP4R3A,
PCNX4, FBXO28, MYSM1, SLC30A9, ZNF33A, RLIM, MTX3, HS2ST1, C2CD5, ZNF441, SMAD5, CNOT6, ZBTB1, RNF139, TBCEL, HCFC2, FEM1B, ATAD1, PAXBP1, IQCB1, RAP2A, PIK3CA, OGT, PPP4R3B, CANX,
BNIP2, ZFX, MINDY3, AFF4, ZZZ3, RELCH, PHF10, CHIC1, POT1, ARHGAP12, GNPDA2, RBAK, STAG1, NRAS, BRWD1, SAMTOR, HECTD1, PPP3CB, USO1, NUFIP2, PRKCI, CNOT6L, ZNF654, FRS2, RCOR3,
RAD21, CMTR2, MAPK8, RMP64, LAMTOR3, PDCD6IP, EPS15, FAN1, DLG1, PHC3, HBP1, WDR48, ZFP1, UBA5, SLC25A46, RCBTB2, APAF1, SPRED1, TNPO1, GUF1, ATP7A, GPD2, TLK1, USP37, KLHL15,
INTS2, HP1BP3, ZNF84, G2E3, MAP2K4, PAN3, PGM3, RICTOR, RGPD6, ZNF75D, CLK4, RAB3GAP2, ATF7IP, FAM8A1, RANBP6, SMC6, ZYG11B, RYK, RNF38, FNBP1L, FAM20B, KTN1, CEP85L, ARL5A, LRRC40,
APPL1, GPAM, CHUK, CDC23, MARCHF6, AP1G1, SKIC3, NAA30, CCDC14, ELMOD2, CCNC, WWP1, PCF11, BIRC2, ASF1A, ZNF736, ZNF518B, DNA2, RCHY1, TIGD7, EPM2AIP1, PIGN, UHRF2, COG3, IBTK
